Organism: Homo sapiens
Source: miEAA, miRPathDB WikiPathways mature

microRNAs (45):
- hsa-miR-101-3p
- hsa-miR-125a-5p
- hsa-miR-125b-5p
- hsa-miR-128-3p
- hsa-miR-1298-5p
- hsa-miR-138-5p
- hsa-miR-143-3p
- hsa-miR-145-5p
- hsa-miR-154-3p
- hsa-miR-181b-2-3p
- hsa-miR-181b-3p
- hsa-miR-185-3p
- hsa-miR-196b-5p
- hsa-miR-199a-3p
- hsa-miR-19a-3p
- hsa-miR-216b-5p
- hsa-miR-224-5p
- hsa-miR-28-5p
- hsa-miR-34a-5p
- hsa-miR-34c-5p
- hsa-miR-3690
- hsa-miR-3692-5p
- hsa-miR-378a-3p
- hsa-miR-425-5p
- hsa-miR-4319
- hsa-miR-4420
- hsa-miR-448
- hsa-miR-449a
- hsa-miR-451a
- hsa-miR-4638-3p
- hsa-miR-4688
- hsa-miR-4689
- hsa-miR-4732-3p
- hsa-miR-487a-3p
- hsa-miR-494-3p
- hsa-miR-496
- hsa-miR-497-5p
- hsa-miR-550a-3p
- hsa-miR-6085
- hsa-miR-625-3p
- hsa-miR-6743-5p
- hsa-miR-6813-5p
- hsa-miR-6834-5p
- hsa-miR-708-5p
- hsa-miR-9-3p

microRNA set: 4-hydroxytamoxifen Dexamethasone and Retinoic Acids Regulation of p27 Expression
